Organism: Mus musculus
Source: PathWhiz, Enrichment Map gene sets
Note: members projected from human orthologs

Genes (8):
Gnaq, Gnb1, Gng2, Hrh1, Itpr1, Nfkb1, Plcb1, Prkcb

Pathway: Orphenadrine H1-Antihistamine Action
Identifier: PW059735
